PMC3470785-NIHMS377161-supplement-12.pdf-601-DACH1 DACH1
Homo sapiens, Enrichr library Rummagene transcription factors

Study: PMC3470785
Set type: gene sets mined from supplementary tables of open-access papers
Resource: https://rummagene.com/

Genes (25):
SLC39A8 NHS LACC1 OAF WLS SMARCA2 UBE2J1 DAB2IP S100A6 ALG10B SLC4A8 DNASE1 COQ4 ALG10 SHF CWF19L2 ENPP1 EPHA4 BANP ZNF397 WHAMM ZNF260 TMEM204 MAP6 SLC25A42
